# KLF2 (KLF transcription factor 2)

Organism: Homo sapiens
Source: ChEA3 tissue library, innate immunity
Content: genes co-expressed with the factor in samples of this tissue

Co-expressed genes (300):
FOS, DUSP1, KLF4, RHOB, IER2, FRAT1, IRAG1, FOSB, FPR1, CD1D, KLF3, DPRXP4, NR4A2, LEKR1, CIDEB, TATDN1P1, OTUD1, KLF6, VCAN, LYPD2, VENTX, RP11-452K12.6, FCN1, LYVE1, ASGR1,
RP11-631M6.3, DENND1A, PLB1, C1orf162, NLRP3, ZFP36, TMEM107, KLF10, CCNL1, EEF1DP3, DYSF, CSF3R, NANOGP4, RGS18, AC092881.1, TLR5, S100A8, SIGLEC22P, HACD4, STK17B, ZNF331, ALS2CL, RASGRP4, RP11-272L13.4, RGS2,
CAP2P1, FCGR1BP, ARL5A, C9orf72, AC002543.2, RPL3P6, RNASE2, MAP3K1, C17orf107, MNDA, USP3, DISC1, LILRA1, BTNL8, NFKBIZ, RP11-108M9.5, FYB1, SSH2, SLC8A1, JUN, CCNH, LTB4R, CD244, FBXL5, RP11-272L13.2,
TKTL2, CD55, MBD3L1, RP11-478C6.2, RASGRP2, CMTM2, MS4A6A, CR1, PLCL2, VSIR, TIMD4, UTS2B, PLEKHG2, NLRP12, TAGAP, GIMAP4, S100A9, RP13-52K8.1, RP11-631M6.2, GPBAR1, TULP2, PEAK3, MTND6P33, VAMP5, CFP,
MPP7, JMJD1C, ARL4A, CLEC12B, HSPD1P11, C5orf58, PES1P2, HAL, P2RY13, FRG1HP, PER1, MEF2C, SLED1, VIPR1, AC016727.3, CD302, MAP3K3, AC011380.8, RPL5P13, RP11-793H13.12, RP1-229K20.5, AGFG1, FAM20A, STING1, SPIDR,
SLC10A2, CEACAM4, LILRA2, RP11-848G14.5, RAB3D, SORL1, AKAP13, GPR65, ICAM2, CLEC12A, RBP7, RP11-497H16.7, PTPN18, RP1-102G20.2, SIRPB1, FCGR1A, OTULINL, ZSWIM7, PYCARD, CHD1, RPS29P12, FCGR3A, AC012314.19, LTB4R2, ARHGEF6,
RGS17P1, GCA, GLUL, TSC22D3, CHMP1B, SLC24A4, S100A12, KRT18P31, CARS2, PLBD1, CHMP4BP1, RP11-167N4.4, RP11-317B17.4, RP13-650G11.1, CMTM7, UPK3A, RPL7AP64, NFE2, CYSLTR2, BST1, C2orf68, GSTK1, AIFM3, MS4A4E, PHYKPL,
AP004289.2, CTD-3214H19.16, AL928654.7, NHERF1, ITLN1, OXCT2P1, RP11-211G3.2, SPTLC2, NR4A1, JUNB, NHSL2, RP11-191A15.2, CD28, ICAM3, RP5-937E21.8, FCGR2C, NOTCH2NLA, RPL34, KLF11, YPEL2, HSP90AB4P, NAPRT, GIMAP6, FRMD4B, MAML3,
ERMN, LGALS12, ARSG, TSPAN16, RP11-398A8.2, ENO1P3, PRR34, BNIP2, NBPF26, HEBP2, OR2B11, TRIM7, RNASE3, DOCK2, OR52K3P, DEFA6, ARHGAP26, SIGLEC14, H3P6, MIS18BP1, TREM1, ACRBP, SYAP1, ZEB2, RP4-576H24.2,
GIMAP1, HBB, RP11-346E8.1, DEFA4, GLULP5, CTC-273B12.7, COTL1, PRR13P5, ARRDC1, MTARC1, VMP1, TVP23CP1, SULT1A4, PADI4, HBA1, MRPL33, MCL1, AL049758.2, MARCHF1, OR52K2, TLR1, DENND10, RNF141, VSTM1, DPYD,
CSRNP1, PRG4, MYADM, PLA2G2D, ADGRE5, SNX18, MSRB1, RASGEF1B, CD33, C19orf38, PARP8, NAA38, FCGR3B, ANKRD44, DEFA1B, RP11-9M16.3, CPPED1, KCNH3, SLC46A2, LYNX1, RP11-106E7.1, DNAH1, ZSWIM6, NRIP1, RPS29,
AMPD2, HBA2, TAS1R1, NINJ2, SMDT1, S100Z, CASP9, SLC35A1, RAP2B, NUP214, MUC5B, PRMT9, DEFA3, LST1, FPR2, RPL21P75, ATP5MJ, GALR2, HP, CIMAP1C, RP11-515C16.1, MEGF9, RP11-484L7.2, RP4-687K1.2, FAU
